Organism: Homo sapiens
Source: ChEA3 tissue library, adipose
Content: genes co-expressed with the factor in samples of this tissue

Co-expressed genes (300):
P4HA3, ITPRIP, FGF7, MYO1E, UGDH, ENTPD7, SLC38A2, ATP8B2, PTK7, SMYD3, SLC22A15, PAPPA, PTGS1, LRP12, MTHFD1L, THBS1, QSOX1, BASP1, MMP14, MYOF, DNAJC1, FN1, GALNT10, CLEC11A, DKK1,
FAP, VCAN, WEE1, THBS2, ADAM10, FBN1, WIPI1, CDH11, PTGES, KDM5B, LPAR1, MAN2A1, SGTB, JAM3, SGK1, HOMER1, SH3RF1, CDH2, NFATC4, CALU, NNMT, MTHFD2, P4HA2, DYRK3, BCAT1,
SEC24D, ARMCX2, C8orf88, MARCKS, CHMP1B, PTPRN, MMP2, STT3A, COL16A1, UST, DSE, SPHK1, CLCF1, PTPRH, LMAN1, TIMP1, CHSY1, TPST1, GARS1, CLIP2, IKBIP, TPBG, CMKLR2, PAPPA2, SHC3,
TRPV4, MOXD1, OSBPL3, RAB33A, NCS1, HIF1A, FRMD6, ADAMTS6, SH3BP4, MBOAT2, PIP5K1A, VASN, PDGFRA, ITGA5, FKBP10, COL1A2, FEZ1, INSYN2B, IER5L, KCNE4, GFPT2, ZNF516, SNX24, RND3, TPM4,
SYNJ2, GSDME, TSHZ3, HSPA13, EXT1, CCDC136, CBS, EID3, CHD3, TRAM2, PCDHGB5, CCDC74A, MSANTD3, VDR, CRISPLD2, SOCS5, STC2, MRC2, TXNRD1, MEIS3, RAB23, POGLUT2, MEDAG, SH3PXD2B, RASSF8,
EDEM1, RUNX2, RAI14, GATA6, SLC44A1, IER3, FZD8, TXNDC5, GPR176, GPR161, FLNC, WNT5A, BEND6, SNAI2, MTCL1, IL36R, P3H3, KCTD17, NTNG2, MB21D2, PCDHGB4, ABC14-864958H18.2, HS3ST3B1, PAPSS2, GNB4,
SLC9A7P1, FAM114A1, KIF3C, SLC38A1, EXT2, YAP1P1, CCL26, MORF4L2, PRKCA, NUDT11, IFNE, HDLBP, MCFD2, CSMD2, GLS, TMEM39A, DOK4, LOX, UTP25, GLI2, TMEM263, CLSTN1, DZIP1, POFUT4, SLC4A7,
CDK14, NREP, CYP1B1, GPX8, DDAH1, SYT11, TLCD3A, IFT80, P4HA1, INHBA, ELOVL4, LAMC1, SNX25, GDF15, TMEM200A, COL6A3, NFASC, MELTF, COL5A1, MUSK, FAM167A, PAMR1, ATP2B1, GLIS3, TWSG1,
SLC9D1, KCNK1, RAB34, CCN1, H1-9P, CNNM4, PDE1C, ANTXR1, SLC2A10, LIMS4, CCDC71L, FKBP7, MYO1B, NUCB2, SLFNL1, B4GALT4, SPOCK1, MFAP2, LAYN, KCNK2, RCN3, TXNDC15, PHETA2, FHL3, PTTG1IP,
SGMS2, DPP4, UBE2Z, GLG1, UCK2, PLK3, SLC12A8, CERCAM, ZSWIM4, P3H4, ALPK2, POPDC3, HS3ST3A1, FAS, LTBP2, VEGFC, RALGPS2, TUSC3, GDF6, SLC35F2, FER1L4, LAMA1, PLAUR, PODNL1, DEPTOR,
CKAP4, ALDH1L2, HHIPL1, CCDC74B, JMJD6, ELL2, PRDM8, SCARF2, MAP4K4, TSPAN5, PAQR3, GSTO1, NEK10, DRAM1, ARMC9, GOPC, OLFML3, RUNX1, FAM180A, FKBP9, ZNF281, OSTC, XPOT, EVA1A, LOXL3,
JOSD1, HYCC1, FKBP11, TCEAL3, REXO2, HERPUD1, ACVR1, IFNWP19, MEX3B, MICAL2, S1PR2, TNFRSF12A, B3GNT9, TMEM119, TXLNA, PLIN3, BRSK1, DEPDC7, PDIA5, LAMP2, ETV5, PPP1R15A, MAP4K5, ARFGAP3, CPLANE2

Transcription factor: TGIF1 (TGFB induced factor homeobox 1)
